Gene list: Genes Associated with NIH Grants
Species: Homo sapiens
Database: Enrichr library Enrichr Libraries Most Popular Genes
Set type: genes that appear most often in gene set libraries or data types
Resource: http://amp.pharm.mssm.edu/Enrichr

Genes (100):
- UBC (ubiquitin C)
- MAPT (microtubule associated protein tau)
- CFTR (CF transmembrane conductance regulator)
- HLA-A (major histocompatibility complex, class I, A)
- RB1 (RB transcriptional corepressor 1)
- MTOR (mechanistic target of rapamycin kinase)
- RHOA (ras homolog family member A)
- CCL2 (C-C motif chemokine ligand 2)
- MAPK3 (mitogen-activated protein kinase 3)
- HDAC1 (histone deacetylase 1)
- CTNNB1 (catenin beta 1)
- ADRB2 (adrenoceptor beta 2)
- IL1B (interleukin 1 beta)
- CDH1 (cadherin 1)
- PIK3R1 (phosphoinositide-3-kinase regulatory subunit 1)
- PRKACA (protein kinase cAMP-activated catalytic subunit alpha)
- MTHFR (methylenetetrahydrofolate reductase)
- ATM (ATM serine/threonine kinase)
- NOTCH1 (notch receptor 1)
- CCR5 (C-C motif chemokine receptor 5)
- CASP3 (caspase 3)
- PIK3CA (phosphatidylinositol-4,5-bisphosphate 3-kinase catalytic subunit alpha)
- CCND1 (cyclin D1)
- BRAF (B-Raf proto-oncogene, serine/threonine kinase)
- GSTP1 (glutathione S-transferase pi 1)
- VDR (vitamin D receptor)
- MAPK1 (mitogen-activated protein kinase 1)
- CRP (C-reactive protein)
- COMT (catechol-O-methyltransferase)
- BRCA1 (BRCA1 DNA repair associated)
- PTGS2 (prostaglandin-endoperoxide synthase 2)
- VEGFA (vascular endothelial growth factor A)
- BDNF (brain derived neurotrophic factor)
- PTEN (phosphatase and tensin homolog)
- PRKCD (protein kinase C delta)
- DRD2 (dopamine receptor D2)
- MDM2 (MDM2 proto-oncogene)
- HLA-DQB1 (major histocompatibility complex, class II, DQ beta 1)
- SLC6A4 (solute carrier family 6 member 4)
- CDK1 (cyclin dependent kinase 1)
- ABCB1 (ATP binding cassette subfamily B member 1)
- SRC (SRC proto-oncogene, non-receptor tyrosine kinase)
- MAPK8 (mitogen-activated protein kinase 8)
- HLA-DRB1 (major histocompatibility complex, class II, DR beta 1)
- STAT3 (signal transducer and activator of transcription 3)
- CASP8 (caspase 8)
- AR (androgen receptor)
- CD4 (CD4 molecule)
- ESR1 (estrogen receptor 1)
- CXCL8 (C-X-C motif chemokine ligand 8)
- RELA (RELA proto-oncogene, NF-kB subunit)
- TNF (tumor necrosis factor)
- TLR4 (toll like receptor 4)
- HSP90AA1 (heat shock protein 90 alpha family class A member 1)
- IGF1R (insulin like growth factor 1 receptor)
- AKT1 (AKT serine/threonine kinase 1)
- PPARG (peroxisome proliferator activated receptor gamma)
- KRAS (KRas proto-oncogene, GTPase)
- CXCL12 (C-X-C motif chemokine ligand 12)
- IFNG (interferon gamma)
- CDKN2A (cyclin dependent kinase inhibitor 2A)
- ESR2 (estrogen receptor 2)
- RAC1 (Rac family small GTPase 1)
- SP1 (Sp1 transcription factor)
- IL10 (interleukin 10)
- ITGB1 (integrin subunit beta 1)
- TRI-AAT7-2 (tRNA-Ile (anticodon AAT) 7-2)
- ERBB2 (erb-b2 receptor tyrosine kinase 2)
- JUN (Jun proto-oncogene, AP-1 transcription factor subunit)
- ICAM1 (intercellular adhesion molecule 1)
- IGF1 (insulin like growth factor 1)
- NFKB1 (nuclear factor kappa B subunit 1)
- TGFB1 (transforming growth factor beta 1)
- MAPK14 (mitogen-activated protein kinase 14)
- EP300 (EP300 lysine acetyltransferase)
- PTK2 (protein tyrosine kinase 2)
- TERT (telomerase reverse transcriptase)
- EGFR (epidermal growth factor receptor)
- APOE (apolipoprotein E)
- CAV1 (caveolin 1)
- IL6 (interleukin 6)
- STAT1 (signal transducer and activator of transcription 1)
- TLR2 (toll like receptor 2)
- ITGB3 (integrin subunit beta 3)
- HLA-B (major histocompatibility complex, class I, B)
- BCL2 (BCL2 apoptosis regulator)
- CDKN1A (cyclin dependent kinase inhibitor 1A)
- TP53 (tumor protein p53)
- SNCA (synuclein alpha)
- GSK3B (glycogen synthase kinase 3 beta)
- CXCR4 (C-X-C motif chemokine receptor 4)
- NOS3 (nitric oxide synthase 3)
- GRB2 (growth factor receptor bound protein 2)
- MYC (MYC proto-oncogene, bHLH transcription factor)
- HIF1A (hypoxia inducible factor 1 subunit alpha)
- PRKCA (protein kinase C alpha)
- HLA-C (major histocompatibility complex, class I, C)
- APP (amyloid beta precursor protein)
- MMP9 (matrix metallopeptidase 9)
- CREBBP (CREB binding lysine acetyltransferase)
